# GO0048185 activin binding

Organism: Rattus norvegicus
Source: miEAA, miRWalk GO mature

microRNAs (7):
- rno-miR-130a-3p
- rno-miR-290
- rno-miR-30b-5p
- rno-miR-30c-5p
- rno-miR-30e-5p
- rno-miR-30a-5p
- rno-miR-382-5p
